# X-linked thrombocytopenia with beta-thalassemia

Organism: Homo sapiens
Source: Rat Genome Database disease ontology annotations
Evidence codes: EXP inferred from experiment; IAGP association of genotype and phenotype

A hematopoietic system disease characterized by variable thrombocytopenia, hemolytic anemia, splenomegaly, and abnormalities in hemoglobin chain synthesis resulting in imbalance between the alpha and beta chains that has material basis in homozygous or hemizygous missense mutation in the DNA binding domain of the GATA1 gene on chromosome Xp11.23.

Genes annotated directly (1):
- GATA1 (GATA binding protein 1): EXP from CTD; IAGP from OMIM; IAGP from ClinVar PMID:11809723; 2 more

Identifier: DOID:0111767
Synonyms: beta-thalassemia-X-linked thrombocytopenia syndrome; thrombocytopenia, platelet dysfunction, hemolysis, and imbalanced globin synthesis; XLTT
Parent terms: is a X-linked recessive disease; is a beta thalassemia; is a thrombocytopenia; is a Hemolysis
